GO term: positive regulation of reactive oxygen species biosynthetic process
Species: Sus scrofa
Database: Gene Ontology annotations
Description: Any process that activates or increases the frequency, rate or extent of reactive oxygen species biosynthetic process.
Identifier: GO:1903428
Synonyms: positive regulation of reactive oxygen species anabolism; positive regulation of reactive oxygen species biosynthesis; positive regulation of reactive oxygen species formation; positive regulation of reactive oxygen species synthesis; up regulation of reactive oxygen species anabolism; up regulation of reactive oxygen species biosynthesis
Parent terms: is a positive regulation of biosynthetic process; is a regulation of reactive oxygen species biosynthetic process; is a positive regulation of reactive oxygen species metabolic process
Regulates: positively regulates reactive oxygen species biosynthetic process
Child terms with annotated genes: positive regulation of hydrogen peroxide biosynthetic process (2)
Aspect: biological process
Evidence codes: IEA electronic annotation

Genes annotated directly: involved in, IEA (6):
ADGRB1, CYBA, FAS, RAB27A, TLR4, TLR6

Further genes annotated to more specific terms (2):
DUOXA1, DUOXA2
